tetraspanin-enriched microdomain
Homo sapiens, Harmonizome dataset GO Cellular Component Annotations 2015

A pre-organized unit composed either of adhesion molecules (mainly integrins and members of the Ig superfamily), signaling receptors and/or enzyme-enriched plasma membrane domains that compartmentalizes cellular processes. Tetraspanin-enriched microdomains might be specially suited for the regulation of avidity of adhesion receptors and the compartmentalization of enzymatic activities. (Gene Ontology, GO_0097197)

Link: http://amigo.geneontology.org/amigo/term/GO:0097197
Set type: cellular component

Genes (7):
- GP6 (glycoprotein VI platelet)
- TSPAN33 (tetraspanin 33)
- TSPAN9 (tetraspanin 9)
- ADAM10 (ADAM metallopeptidase domain 10)
- TSPAN14 (tetraspanin 14)
- TSPAN15 (tetraspanin 15)
- SCIMP (SLP adaptor and CSK interacting membrane protein)
